tRNA transcription by RNA polymerase III
Schizosaccharomyces pombe, Gene Ontology annotations

The synthesis of transfer RNA (tRNA) from a DNA template by RNA polymerase III (Pol III), originating at a Pol III promoter.

Identifier: GO:0042797
Synonyms: tRNA transcription from Pol III promoter; tRNA transcription from RNA polymerase III promoter
Parent terms: is a transcription by RNA polymerase III; is a tRNA transcription
Aspect: biological process
Evidence codes: IBA biological aspect of ancestor

Genes annotated directly: involved in, IBA (5):
rpc53, rpb6, rpb10, rpb5, rpc1
